Gene set: CCNT2
Species: Homo sapiens
Database: Enrichr library Transcription Factor PPIs
Set type: proteins that physically interact with the named protein or belong to its complex

Genes (13):
AFF4 BRD4 CDK1 ELAVL1 ELL2 HEXIM1 MAPK8 MED26 MEPCE MLLT3 PKN1 RB1 TERF2
